sodium ion homeostasis
Danio rerio, Gene Ontology annotations

Any process involved in the maintenance of an internal steady state of sodium ions within an organism or cell.

Identifier: GO:0055078
Parent terms: is a monoatomic cation homeostasis; is a inorganic ion homeostasis
Child terms with annotated genes: intracellular sodium ion homeostasis (2)
Aspect: biological process
Evidence codes: IMP mutant phenotype

Genes annotated directly (1):
- slc12a10.2 (solute carrier family 12 member 10, tandem duplicate 2): acts upstream of or within, IMP PMID:23924428

Further genes annotated to more specific terms (2):
- atp1a3a (ATPase Na+/K+ transporting subunit alpha 3a)
- atp1b2a (ATPase Na+/K+ transporting subunit beta 2a)
